Phenotype: abolished cell population growth on gluconate carbon source
Species: Schizosaccharomyces pombe
Database: PomBase single-locus phenotype annotations
Description: A vegetative cell population growth phenotype in which a cell population does not grow in a medium containing gluconate as the carbon source.
Identifier: FYPO:0006141
Synonyms: abolished vegetative cell population growth on gluconate carbon source; cell population growth on gluconate carbon source abolished
Parent terms: is a abolished vegetative cell population growth; is a decreased cell population growth on gluconate carbon source

Genes whose perturbation gives this phenotype (13):
- cgs1 (cAMP-dependent protein kinase regulatory subunit Cgs1): cgs1delta (deletion, cell growth assay) PMID:15611161
- rip1 (ubiquinol--cytochrome-c reductase catalytic subunit Rip1): rip1delta (deletion, microscopy) PMID:33400299
- rst2 (DNA-binding transcription factor, glucose starvation sensing, Rst2): rst2delta (deletion, microscopy) PMID:33400299; rst2delta (deletion, cell growth assay) PMID:11739717
- sco1 (copper chaperone Sco1): sco1delta (deletion, microscopy) PMID:33400299
- cox8 (cytochrome c oxidase subunit VIII): cox8delta (deletion, microscopy) PMID:33400299
- cox19 (Cu chaperone): cox19delta (deletion, microscopy) PMID:33400299
- qcr9 (ubiquinol--cytochrome-c reductase subunit 9): qcr9delta (deletion, microscopy) PMID:33400299
- cox4 (cytochrome c oxidase subunit IV): cox4delta (deletion, microscopy) PMID:33400299
- coa5 (cytochrome c oxidase assembly protein Coa5): coa5delta (deletion, microscopy) PMID:33400299
- qcr2 (ubiquinol-cytochrome-c reductase complex core protein Qcr2): qcr2delta (deletion, microscopy) PMID:33400299
- cox6 (cytochrome c oxidase subunit VI): cox6delta (deletion, microscopy) PMID:33400299
- qcr6 (ubiquinol-cytochrome-c reductase complex subunit 8): qcr6delta (deletion, microscopy) PMID:33400299
- cyc3 (cytochrome c heme lyase): cyc3delta (deletion, microscopy) PMID:33400299
